Organism: Homo sapiens
Source: GTRD 20.06
Method: at least one ChIP-seq meta-cluster of the factor in the promoter, -1000 to +100 bp from the transcription start site

Bound genes (2776):
AAAS, AAR2, AASDH, AATF, ABCB10, ABCD3, ABCF2, ABHD10, ABHD11, ABHD16A, ABHD2, ABI1, ABITRAM, ABLIM3, ABR, ABRAXAS2, ABT1, AC001226.1, AC004771.4, AC004839.2, AC004895.1, AC005696.1, AC005759.1, AC005785.1, AC006483.2,
AC007029.1, AC007881.3, AC008686.1, AC008738.1, AC008897.2, AC009097.4, AC009133.2, AC009309.1, AC010271.2, AC010761.2, AC010761.6, AC011481.1, AC012313.7, AC012313.9, AC013565.3, AC015795.1, AC015802.4, AC016257.1, AC016738.1, AC018653.1, AC020765.2, AC022098.2, AC022364.1, AC022509.4, AC024267.6,
AC024575.1, AC027307.1, AC027763.2, AC067930.1, AC068205.2, AC068473.5, AC069185.1, AC073657.1, AC074032.1, AC074050.2, AC078846.1, AC079447.1, AC079949.1, AC079949.2, AC083843.2, AC084018.1, AC087239.1, AC090206.1, AC090527.3, AC090844.2, AC090970.2, AC092171.4, AC092675.1, AC092944.1, AC093248.1,
AC093512.1, AC093523.1, AC100778.3, AC100835.1, AC103952.1, AC104187.1, AC106028.4, AC114271.1, AC125494.1, AC128709.1, AC132872.1, AC134349.1, AC135050.5, AC145285.6, AC211476.2, AC245052.1, ACAD8, ACAD9, ACADSB, ACADVL, ACAT2, ACBD3, ACBD4, ACER2, ACKR2,
ACO2, ACOT8, ACP6, ACTB, ACTL6A, ACTR1B, ADAM9, ADAMTSL5, ADAT1, ADCK5, ADGRE5, ADGRF3, ADIPOR2, ADPGK, ADPGK-AS1, ADPRM, AF129075.2, AFF4, AFF4-DT, AFG3L1P, AFMID, AFTPH, AGBL5, AGBL5-AS1, AGPAT4,
AHCTF1, AHCYL2, AHI1, AIMP1, AIMP2, AK6, AKAP8L, AKR1A1, AKT1S1, AKT2, AL022067.1, AL034428.1, AL049780.2, AL109614.1, AL109811.4, AL121761.1, AL121999.1, AL132712.1, AL139099.4, AL352984.1, AL354707.1, AL355472.2, AL355870.1, AL356488.2, AL356859.1,
AL358790.1, AL359878.1, AL360012.1, AL449266.1, AL691482.3, AL731577.2, AL732314.6, ALAD, ALDH4A1, ALDOA, ALG10, ALG9, ALKBH2, ALKBH4, ALKBH5, ALKBH7, AMN1, AMN1-AS1, AMOTL2, AMPD2, AMZ2P1, ANAPC16, ANAPC2, ANAPC4, ANKFY1,
ANKHD1, ANKHD1-DT, ANKHD1-EIF4EBP3, ANKLE2, ANKRD16, ANKRD17, ANKRD17-DT, ANKRD19P, ANKRD24, ANKRD27, ANKRD54, ANKS1A, ANKS3, ANXA11, AOPEP, AP000347.2, AP000769.2, AP001062.2, AP001107.3, AP001412.1, AP005137.2, AP006748.1, AP1AR, AP1G1, AP1M1,
AP2A1, AP2M1, AP3B1, AP3D1, AP5M1, AP5Z1, API5, APLF, APOLD1, APPBP2, APTX, ARAP1, ARB2A, AREG, AREL1, ARFIP1, ARFIP2, ARHGAP19, ARHGAP19-SLIT1, ARHGAP26, ARHGAP27, ARHGDIA, ARHGEF11, ARHGEF12, ARHGEF16,
ARID1A, ARID2, ARID5B, ARL2, ARL2-SNX15, ARL4D, ARL6IP4, ARMC10, ARMC5, ARPC5L, ARRB1, ARRDC2, ARRDC4, ART5, ASB16-AS1, ASB6, ASCC1, ASH2L, ASRGL1, ASXL1, ATAD3A, ATF1, ATF3, ATF7, ATF7-NPFF,
ATF7IP, ATG10, ATG101, ATG16L1, ATG16L2, ATG2A, ATG4C, ATG5, ATP10B, ATP13A4, ATP1A1, ATP5F1B, ATP5F1C, ATP5MG, ATP6V0E1, ATP6V1D, ATP6V1G2, ATP6V1G2-DDX39B, ATP6V1H, ATP7A, ATP8B1, ATP9B, ATR, ATXN1L, ATXN2L,
AUH, AURKA, AURKAIP1, AURKB, B3GALNT2, B3GALT6, B3GAT3, B4GAT1, B4GAT1-DT, BACC1, BAG2, BAG3, BAG6, BAX, BAZ1B, BBIP1, BBLN, BBS7, BBS7-DT, BCAP29, BCAS2, BCAS3, BCKDHA, BCL2L12, BCL2L2,
BCL2L2-PABPN1, BCS1L, BDP1, BECN1, BET1, BFSP1, BICD1, BIN3, BIRC2, BIRC3, BLCAP, BLOC1S1, BLOC1S2, BLOC1S5, BLOC1S5-TXNDC5, BLOC1S6, BMS1P4, BMS1P4-AGAP5, BNIP2, BOD1L1, BORCS7, BORCS8, BPNT1, BRAF, BRCA2,
BRD2, BRI3, BRK1, BRMS1, BRWD1, BTAF1, BTBD19, BTD, BTF3, BTRC, BUB1B, BUD13-DT, BYSL, BZW1, C10orf143, C11orf24, C11orf65, C11orf71, C12orf43, C16orf46, C18orf32, C19orf25, C19orf47, C19orf48P, C19orf53,
C1D, C1GALT1C1L, C1orf174, C1orf35, C1orf74, C1QBP, C21orf91, C22orf39, C22orf46P, C2CD2L, C2orf15, C2orf42, C2orf92, C3orf38, C4orf33, C4orf46, C5orf15, C5orf24, C5orf52, C6orf89, C8orf44, C9orf72, C9orf78, CA13, CAAP1,
CACTIN, CACUL1, CACYBP, CALB1, CALCOCO2, CAMK2D, CAMKK2, CAMKMT, CAP1, CAPN10, CAPN8, CAPRIN1, CARMIL1, CARNMT1, CASP8, CASZ1, CBLC, CBLL1, CC2D1B, CC2D2B, CCDC121, CCDC124, CCDC126, CCDC148, CCDC150,
CCDC157, CCDC163, CCDC174, CCDC191, CCDC47, CCDC61, CCDC7, CCDC77, CCDC86, CCDC87, CCDC9, CCDC90B, CCDC91, CCM2, CCNB1IP1, CCND1, CCNH, CCNJL, CCNK, CCNL1, CCNT2, CCS, CCT2, CCT3, CCT6A,
CD320, CDC26, CDCA5, CDCA7L, CDH17, CDIPT, CDIPTOSP, CDK10, CDK11A, CDK11B, CDK12, CDK18, CDK2AP1, CDK5RAP1, CDK5RAP3, CDKN1B, CDKN2AIP, CDV3, CEBPA, CEBPA-DT, CELF6, CEMIP, CEMIP2, CENPBD1P, CENPC,
CENPN, CENPP, CENPQ, CENPS, CENPS-CORT, CENPT, CENPW, CEP120, CEP20, CEP44, CEP57L1, CEP68, CEP83, CEP83-DT, CERS5, CERS6, CERT1, CETN3, CETN3-AS1, CFAP20, CFAP410, CFAP57, CFAP68, CFAP97, CGGBP1,
CHAC1, CHAF1A, CHCHD10, CHCHD5, CHD2, CHD6, CHD7, CHEK1, CHLSN, CHMP2A, CHMP3, CHMP4A, CHMP4B, CHMP7, CHP1, CHRNB1, CHSY1, CHTF18, CHTOP, CHUK, CHURC1, CHURC1-FNTB, CIC, CIDECP1, CIRBP,
CISD2, CISD3, CKMT2-AS1, CKS1B, CKS2, CLASP1, CLCC1, CLDN7, CLHC1, CLIC4, CLIP1, CLK3, CLP1, CLPTM1, CLRN3, CLUH, CLUHP3, CMAS, CMBL, CMC2, CMPK1, CMTR1, CMTR2, CNBP, CNDP2,
CNGA1, CNGA4, CNOT11, CNOT6, CNOT7, CNOT8, COASY, COG3, COG5, COL17A1, COL4A2, COMMD8, COMMD9, COPB2, COPB2-DT, COPG1, COPS2, COPS7A, COPS8, COPS8-DT, COPZ1, COQ10B, COQ7, COQ7-DT, COQ8A,
COX14, COX15, COX18, COX19, COX4I1, COX8A, COXFA4, CPD, CPEB3, CPSF2, CPSF4, CPSF7, CRACDL, CRADD, CRAMP1, CRCP, CRYBG1, CRYZL1, CS, CSDE1, CSNK1E, CSNK1G1, CSNK1G2, CSNK1G3, CSNK2B,
CSRNP1, CSTF1, CTDNEP1, CTDP1, CTH, CTNND1, CTSA, CTU2, CUL5, CUTC, CWC25, CWF19L2, CXXC1, CYB5D2, CYCS, CYLD, CYP11A1, CYP20A1, CYP4F3, CYP51A1, CYP51A1-AS1, CZIB, CZIB-DT, DACT3, DACT3-AS1,
DAP-DT, DBNL, DCAF11, DCAF6, DCAKD, DCP1A, DCPH1, DCTN2, DCTN5, DCUN1D4, DCUN1D5, DDX18, DDX19A, DDX19A-DT, DDX19B, DDX21, DDX27, DDX31, DDX3Y, DDX41, DDX42, DDX50, DDX51, DELE1, DENND4A,
DENND6A, DENND6A-DT, DEPDC1B, DEPDC4, DEPDC7, DGAT2, DGAT2-DT, DGUOK, DHDDS, DHRS1, DHX29, DHX34, DHX36, DHX9, DIABLO, DIAPH1, DIAPH3, DISP3, DLG4, DLX6, DMKN, DMRT2, DNAAF19, DNAAF8, DNAJA2,
DNAJA2-DT, DNAJA4, DNAJA4-DT, DNAJB11, DNAJB12, DNAJB2, DNAJC28, DNAJC9-AS1, DNAL1, DNM1L, DNMT1, DNTTIP1, DOC2A, DOHH, DOK1, DPAGT1, DPCD, DPP8, DPYSL2, DRC9, DSTN, DSTYK, DTD1, DUS1L, DUS4L,
DUSP16, DUSP18, DUSP2, DUSP3, DUSP6, DXO, DYNC2I1, DYNC2LI1, DYNLL1, DYNLRB2, DYNLT1, DYNLT2, DYNLT3, DYNLT4, DYRK2, E4F1, EBAG9, EBNA1BP2, ECD, ECSIT, EDC3, EDF1, EEA1, EEF1A1P23, EEF1AKMT3,
EEF1E1, EEF1G, EEF2, EEPD1, EFCAB12, EFCAB14, EFCAB5, EFHD1, EFNA4, EFNA4-EFNA3, EFTUD2, EGR4, EHBP1, EHD1, EHHADH, EIF1AY, EIF2AK4, EIF2B1, EIF2S1, EIF3H, EIF3K, EIF4A2, ELF3, ELK4, ELL3,
ELMOD2, ELMOD3, ELP1, ELP5, EMC1, EMC3, EMC4, EMC7, EMC8, EMD, ENC1, ENO3, ENPP3, ENSG00000064489, ENSG00000116957, ENSG00000120341, ENSG00000130703, ENSG00000137843, ENSG00000141858, ENSG00000158169, ENSG00000170919, ENSG00000176700, ENSG00000180385, ENSG00000186184, ENSG00000186854,
ENSG00000188002, ENSG00000188185, ENSG00000200084, ENSG00000203709, ENSG00000206828, ENSG00000212127, ENSG00000213888, ENSG00000213904, ENSG00000215067, ENSG00000223635, ENSG00000223734, ENSG00000224032, ENSG00000224157, ENSG00000224358, ENSG00000225138, ENSG00000225969, ENSG00000226419, ENSG00000226803, ENSG00000227036, ENSG00000227492, ENSG00000227775, ENSG00000228175, ENSG00000228274, ENSG00000228293, ENSG00000228437,
ENSG00000228737, ENSG00000228782, ENSG00000228791, ENSG00000229388, ENSG00000229582, ENSG00000230185, ENSG00000230337, ENSG00000232104, ENSG00000232298, ENSG00000232445, ENSG00000233483, ENSG00000233797, ENSG00000234350, ENSG00000234509, ENSG00000234678, ENSG00000235354, ENSG00000235790, ENSG00000236514, ENSG00000237092, ENSG00000237945, ENSG00000239969, ENSG00000240790, ENSG00000242073, ENSG00000242337, ENSG00000244619,
ENSG00000244879, ENSG00000245059, ENSG00000245526, ENSG00000245958, ENSG00000246560, ENSG00000248503, ENSG00000249572, ENSG00000249773, ENSG00000253227, ENSG00000253552, ENSG00000253603, ENSG00000253669, ENSG00000254678, ENSG00000254692, ENSG00000254762, ENSG00000254854, ENSG00000255045, ENSG00000255104, ENSG00000255139, ENSG00000255198, ENSG00000255234, ENSG00000255254, ENSG00000255513, ENSG00000255568, ENSG00000255663,
ENSG00000255835, ENSG00000255992, ENSG00000256100, ENSG00000256206, ENSG00000256377, ENSG00000256591, ENSG00000256632, ENSG00000256643, ENSG00000256861, ENSG00000256950, ENSG00000257155, ENSG00000257303, ENSG00000257800, ENSG00000257921, ENSG00000258311, ENSG00000258529, ENSG00000258957, ENSG00000259080, ENSG00000259242, ENSG00000259349, ENSG00000259354, ENSG00000259467, ENSG00000259498, ENSG00000259867, ENSG00000260101,
ENSG00000260170, ENSG00000260233, ENSG00000260404, ENSG00000260430, ENSG00000260526, ENSG00000260537, ENSG00000260778, ENSG00000260927, ENSG00000261002, ENSG00000261575, ENSG00000261886, ENSG00000262302, ENSG00000262633, ENSG00000263020, ENSG00000263212, ENSG00000263627, ENSG00000263963, ENSG00000265342, ENSG00000265818, ENSG00000267228, ENSG00000267278, ENSG00000267282, ENSG00000267314, ENSG00000267321, ENSG00000267334,
ENSG00000267740, ENSG00000267858, ENSG00000268061, ENSG00000268173, ENSG00000268400, ENSG00000269038, ENSG00000269921, ENSG00000270024, ENSG00000270316, ENSG00000271040, ENSG00000271741, ENSG00000271853, ENSG00000271991, ENSG00000272459, ENSG00000272525, ENSG00000272556, ENSG00000272657, ENSG00000272752, ENSG00000272888, ENSG00000272894, ENSG00000272994, ENSG00000273015, ENSG00000273025, ENSG00000273734, ENSG00000274086,
ENSG00000274259, ENSG00000274760, ENSG00000275630, ENSG00000275646, ENSG00000277502, ENSG00000277602, ENSG00000277782, ENSG00000278020, ENSG00000278144, ENSG00000278773, ENSG00000279114, ENSG00000279306, ENSG00000279329, ENSG00000279407, ENSG00000279613, ENSG00000279840, ENSG00000279859, ENSG00000280326, ENSG00000280331, ENSG00000280571, ENSG00000280607, ENSG00000282682, ENSG00000282836, ENSG00000283321, ENSG00000283590,
ENTPD1-AS1, EPCIP-AS1, EPHA1, EPHB4, EPM2AIP1, EPOR, EPS8, ERCC1, ERCC2, ERCC5, ERCC6L2, ERCC6L2-AS1, ERCC8, ERLIN2, ERMARD, ERMP1, ESCO2, ESS2, ESYT2, ETFA, ETFDH, EVI5L, EWSR1, EXD1, EXD2,
EXO1, EXOC1, EXOC3, EXOC5, EXOC6B, EXOSC5, EYA3, EZH1, EZH2, FAAH, FAM149B1, FAM151B-DT, FAM174C, FAM185A, FAM187A, FAM193A, FAM193B, FAM20C, FAM216A, FAM219B, FAM229B, FAM234A, FAM76A, FAM81A, FAN1,
FANCA, FANCD2, FANCG, FARS2, FAS, FASTKD2, FASTKD5, FBF1, FBH1, FBXL12, FBXL13, FBXL18, FBXL3, FBXL5, FBXL9P, FBXO2, FBXO24, FBXO33, FBXO36, FBXO44, FBXO46, FBXO48, FBXO8, FBXW7, FBXW9,
FCF1, FDFT1, FDPS, FDXACB1, FDXR, FHIP1B, FHL1P1, FIBCD1, FICD, FIZ1, FKBP14, FKBPL, FLAD1, FLJ30679, FLOT2, FMR1, FMR1-AS1, FO704657.1, FOS, FOSB, FOSL1, FOXD1, FOXP2, FPGT, FPGT-TNNI3K,
FRA10AC1, FRAT2, FRG1, FRG1-DT, FRMD3, FRYL, FSCN1, FSIP1, FTO, FUZ, FXR2, FYCO1, FYRD1, FZD1, FZD9, FZR1, G2E3, G3BP1, GAA, GAB1, GABARAPL2, GADD45A, GAK, GALK2, GALNS,
GALNT11, GATB, GBA1, GCC1, GCDH, GCLC, GDAP1, GDE1, GDF15, GDF9, GDPGP1, GEMIN5, GEMIN6, GET4, GFER, GFM1, GGCTP1, GGCX, GHDC, GHITM, GINS4, GIPC1, GLCE, GLOD4, GLRX,
GLUD1, GLUD1P2, GLUD1P3, GLUL, GLYCTK, GLYR1, GMCL1, GMPS, GNAL, GNAT2, GNB2, GNG5, GNL2, GOLGA1, GOLGA3, GOLGA5, GOLGA7, GOLM2, GOLPH3L, GOLT1B, GON4L, GORAB, GORAB-AS1, GOSR1, GOSR2,
GPALPP1, GPAM, GPANK1, GPATCH3, GPBP1L1, GPCPD1, GPN1, GPN3, GPR199P, GPR35, GPR63, GPRC5C, GPRC5D-AS1, GRAMD2B, GRB2, GRB7, GRHL3, GRHPR, GRK6, GRWD1, GSPT1, GSTO2, GSTP1, GTF2B, GTF2H3,
GTF2H4, GTF2IP12, GTF2IRD1P1, GTF3C3, GTF3C4, GTPBP1, GTPBP4, GUCD1, GUK1, GULP1, GUSB, GUSBP11, GUSBP5, GXYLT1, GZF1, H2AC8, H2AX, H2BC8, H3-3B, H3C1, H4C1, H4C4, HACL1, HASPIN, HAUS2,
HAUS5, HAUS5-DT, HBEGF, HBS1L, HCP5, HDAC3, HDGF, HECA, HECTD1, HECTD4, HELB, HENMT1, HES4, HEXB, HEXD, HIBADH, HIBCH, HIGD1A, HINT3, HIRA, HLCS, HMBS, HMCES, HMGA2, HMGB1,
HMGB2, HMGCL, HMGCR, HMGCS1, HMOX1, HNRNPA0, HNRNPAB, HNRNPC, HNRNPH1, HNRNPH3, HNRNPL, HOMER2, HOXA13, HOXA9, HPS4, HPSE, HRH1, HS2ST1, HS3ST1, HSD11B1L, HSD11B2, HSD17B6, HSP90B1, HSPA2, HSPA2-AS1,
HSPA8, HSPA9, HSPB6, HSPBP1, HSPD1, HSPE1, HSPE1-MOB4, HSPH1, HTD2, HTR5A, HTT, HTT-AS, HUS1, HYAL2, HYAL3, HYCC1, HYCC2, IARS1, ICE1, ID2, ID2-AS1, IDH3B, IDH3G, IER3, IER5,
IFRD2, IFT140, IFT172, IFT20, IFT43, IFT52, IFT70A, IGF2R, IGFL2-AS1, IKBIP, IKZF5, IL10RA, IL10RB, IL18R1, IL27RA, IL2RG, IL5RA, ILF2, ILF3, ILF3-DT, IMMT, IMP4, ING4, ING5, INIP,
INKA2, INO80B, INO80B-WBP1, INPP5A, INTS14, INTS2, INTS4, INTS5, INTS6, INTS6-AS1, INTS8, IPO11, IQCE, IRAG1-AS1, IRAK4, IREB2, IRF3, IRGQ, ISCA1, ISG15, ISG20L2, IST1, ITGA7, ITGAE, ITGB1,
ITGB1-DT, ITGB5, ITPKA, ITPRIP, ITSN1, IZUMO4, JMJD6, JOSD1, JSRP1, JUNB, KANSL3, KAT8, KATNBL1, KAZALD1, KAZALD1-DT, KBTBD6, KBTBD6-DT, KCTD1, KCTD10, KCTD2, KCTD21, KDF1, KDM3A, KDM4B, KDM4C,
KDM5A, KDM5C, KDSR, KHDC4, KHDRBS1, KIAA0319L, KIAA1143, KIAA1191, KIAA1958, KIF11, KIF15, KIF16B, KIF18B, KIF1B, KIF23, KIF23-AS1, KIF9, KIN, KLB, KLHDC10, KLHDC2, KLHDC4, KLHL18, KLHL28, KLHL9,
KMT2D, KMT5A, KPNA3, KPNA6, KPNB1, KPNB1-DT, KPTN, KRAS, KRT18, KRT8, LAMA3, LAMP1, LAMTOR1, LAMTOR5, LAMTOR5-AS1, LAPTM4A, LARS1, LARS2, LBX2, LCMT2, LDAH, LDLR, LENG8, LENG8-AS1, LFNG,
LGR5, LGR6, LIAS, LINC00641, LINC00667, LINC00869, LINC01126, LINC01132, LINC01134, LINC01347, LINC01431, LINC01559, LINC01843, LINC01970, LINC02166, LINC02288, LINC02363, LINC02366, LINC02453, LINC02643, LINC02851, LINC02944, LINC02980, LINC03009, LIPE,
LIPT2, LIPT2-AS1, LLGL2, LMNB1, LMNB1-DT, LMNTD2, LMTK2, LNPEP, LNX2, LOC100130612, LOC100652758, LOC100996437, LOC101927344, LOC101927609, LOC105371773, LOC105372295, LOC105372480, LOC107984399, LOC107984643, LOC107984948, LOC107986277, LOC124900430, LOC124901405, LOC124902453, LOC124902629,
LOC124903031, LOC124903629, LOC124904917, LOC124905716, LOC93429, LONP2, LOXL3, LPXN, LRBA, LRCH4, LRIF1, LRP3, LRRC27, LRRC28, LRRC40, LRRC57, LRRC73, LRRC8C, LRRIQ3, LRSAM1, LRWD1, LSM2, LSM5, LTBR, LTN1,
LTV1, LUC7L, LYAR, LYPD5, LYRM2, LYRM4, LYRM7, LYST, MACO1, MAD2L2, MAEA, MAFK, MAGOHB, MALAT1, MALSU1, MAN1A1, MAN2C1, MANBAL, MAP2K4, MAP3K11, MAP3K13, MAP3K5, MAP3K7, MAP4, MAP4K1,
MAPDA, MAPK1, MAPK14, MAPK6, MAPK6-DT, MAPK8IP3, MAPT, MARCHF5, MARCHF6, MARCHF6-DT, MASTL, MAT2B, MATR3, MAU2, MAZ, MBLAC2, MBP, MBTD1, MCM3, MCM3AP, MCOLN1, MCRIP2, MCRS1, MDH1, MDH1B,
MDH2, MECR, MED1, MED20, MED22, MED23, MED25, MED8, MEF2D, MEST, MET, METAP1D, Metazoa_SRP, METTL1, METTL21A, METTL23, METTL25B, METTL26, METTL2B, METTL4, MEX3C, MFN2, MFSD11, MGAT2, MIA3,
MIB1, MIB2, MICA, MICOS13, MICU1, MIEN1, MIF4GD, MIMS1, MIR193A, MIR22HG, MIR3181, MIR3189, MIR3613, MIR3913-1, MIR4258, MIR4453HG, MIR4482, MIR4522, MIR4716, MIR4727, MIR4999, MIR5087, MIR5091, MIR5188, MIR6781,
MIR7-3, MIR7-3HG, MITD1, MKS1, MLF2, MLH1, MLX, MLXIP, MMAB, MMACHC, MMP11, MMP15, MMUT, MNS1, MOAP1, MOB3A, MOSPD3, MOV10, MPC2, MPLKIP, MPV17L2, MRM3, MROH1, MRPL13, MRPL24,
MRPL30, MRPL33, MRPL4, MRPL45, MRPL55, MRPL57, MRPS14, MRPS17, MRPS21, MRPS25, MRPS30, MRPS30-DT, MRPS31P5, MRPS35, MRPS5, MRPS6, MRTO4, MSANTD2, MSANTD2-AS1, MSMO1, MSX1, MT-ND4, MTA3, MTARC2, MTBP,
MTERF4, MTFMT, MTG2, MTHFD1, MTHFS, MTHFSD, MTIF2, MTND5P11, MTO1, MTREX, MUC13, MUL1, MVK, MXD4, MYH9, MYH9-DT, MYL6, MYL6B, MYO1E, MYO5C, N4BP1, NAA35, NAA60, NAA80, NAAA,
NAE1, NAGK, NAMPT, NAMPT-AS1, NANP, NAP1L1, NAP1L4, NAPEPLD, NARS1, NAT14, NBEAL1, NBN, NBPF1, NCAPD3, NCDN, NCK1-DT, NCLN, NDC80, NDOR1, NDUFA11, NDUFAB1, NDUFAF1, NDUFAF2, NDUFB1, NDUFB3,
NDUFC2, NDUFC2-KCTD14, NDUFV1, NDUFV1-DT, NDUFV3, NEAT1, NECAP2, NECTIN1, NEDD4L, NEK9, NELFA, NELFE, NEMP1, NEO1, NET1, NEU1, NEURL2, NFIB, NFKB2, NFKBIA, NFKBID, NFKBIL1, NFKBIZ, NFX1, NFYC,
NGDN, NHEJ1, NHLRC3, NIFK-AS1, NIPAL1, NIT1, NKIRAS1, NKTR, NKX6-1, NMD3, NME1, NME1-NME2, NMT1, NOC3L, NOC4L, NOCT, NOL10, NOL8, NOL9, NOLC1, NOP10, NOP16, NOP2, NOP9, NOTUM,
NPAS4, NPC1, NPTN, NR1D1, NR1H2, NR2C1, NR2F1, NR2F2, NRAV, NRF1, NRSN2, NRSN2-AS1, NSFL1C, NSL1, NT5DC3, NTMT1, NUBP2, NUBPL, NUDT18, NUFIP1, NUFIP2, NUP133, NUP153, NUP155, NUP214,
NUP37, NUP42, NUP50, NUP50-DT, NUP98, NUS1, NUTF2, NUTM1, NXT2, NYNRIN, OAS1, OAT, OAZ1, OAZ2, OFD1, OGFOD3, OPA1, ORMDL1, ORMDL3, OSBP, OSBP2, OSBPL11, OSBPL3, OTUD1, OTUD5,
OTUD7B, P2RX4, PABIR1, PABIR3, PABPN1, PACRGL, PAFAH1B2, PAFAH2, PALB2, PANX1, PARP12, PARPBP, PATZ1, PAWR, PAWRP1, PAX8-AS1, PAXBP1, PBK, PBX3, PCBP1, PCBP1-AS1, PCBP2, PCED1A, PCGF1, PCK1,
PCLAF, PCMTD2, PCNP, PCNX3, PDCD7, PDE4A, PDF, PDIK1L, PDP2, PDX1, PEF1, PEMT, PER1, PES1, PET100, PEX10, PEX12, PEX5, PFDN2, PFN1, PGAM1, PGAP2, PGAP4, PGBD4, PGM2,
PHAX, PHF23, PHF5A, PHLPP1, PHRF1, PHTF2, PHYH, PIAS4, PICALM, PIF1, PIGB, PIGBOS1, PIGG, PIGN, PIGO, PIGO-AS1, PIGV, PIK3R2, PIK3R4, PIP4K2C, PITRM1, PJA2, PJVK, PKIB, PKMYT1,
PKP4, PLA2G6, PLBD1, PLCD3, PLD3, PLEKHA8, PLEKHG2, PLEKHG3, PLGRKT, PLK3, PLOD3, PMEL, PMPCB, PMS1, PMS2, PNPLA8, PNPT1, PNRC1, PNRC1-DT, PNRC2, POC5, POGK, POLB, POLD3, POLE,
POLE4, POLG, POLG-DT, POLG2, POLK, POLL, POLR1B, POLR1C, POLR1F, POLR1H, POLR1HASP, POLR2E, POLR2I, POLR2M, POLR3E, POLR3G, POM121, POM121C, POMT1, POP4, POR, POU2F3, PPA1, PPAN, PPAN-P2RY11,
PPCS, PPHLN1, PPIC, PPID, PPIL2, PPIL4, PPM1D, PPM1L, PPM1N, PPP1CC, PPP1R12B, PPP1R12C, PPP1R16A, PPP1R35-AS1, PPP1R3F, PPP1R8, PPP2R3B, PPP2R5B, PPP4R1, PPP6C, PPRC1, PPT2, PPT2-EGFL8, PRCC, PRDM1,
PRDM10, PRDM10-DT, PRDM4, PRDX1, PRDX5, PREPL, PRH1, PRH1-PRR4, PRIM1, PRKAA1, PRKAB1, PRKAB1-AS1, PRKAG1, PRKCI, PRKRA, PRKRIP1, PRMT2IP, PRMT3, PROSER1, PROSER3, PRPF18, PRPF3, PRPF4, PRPF40B, PRPF6,
PRR14L, PRR4, PRRG4, PRRT1, PRUNE2, PSMA1, PSMA3, PSMA4, PSMB3, PSMB5, PSMC2, PSMC3IP, PSMD12, PSMD13, PSMD3, PSMD4, PSMD5, PSMD9, PSME3, PSORS1C1, PSPH, PTBP1, PTCD1, PTOV1, PTOV1-AS1,
PTPN11, PTPN6, PTPN9, PTPRB, PTRH2, PTTG1, PURB, PUS1, PUS7L, PXMP2, PXN-AS1, PYCR2, QTMAN, QTRT2, R3HCC1L, R3HDM2, R3HDM2-DT, RAB10, RAB11A, RAB11B, RAB11B-AS1, RAB11FIP1, RAB1B, RAB25, RAB27A,
RAB30, RAB30-DT, RAB35-AS1, RAB3A, RAB40C, RAB5B, RABGEF1, RABGGTA, RACGAP1, RAD17, RAD51, RAD52, RAD54B, RAD54L, RAET1L, RAF1, RAG1, RALA, RALBP1, RAMAC, RANBP2, RAPGEF6, RAPGEFL1, RASSF7, RAVER1,
RBBP5, RBBP8, RBIS, RBL1, RBM15B, RBM22, RBM39, RBM42, RBM7, RBMY2JP, RBPJ, RBPMS, RBPMS-AS1, RBX1, RC3H2, RCAN1, RCC1, RCE1, RECQL, RECQL5, RELCH, RELL1, RELL2, REPIN1, RERE,
RETSAT, REV3L, REX1BD, RFC1, RFC2, RFX1, RFX3, RFXANK, RGMB, RGMB-AS1, RGS9, RGS9BP, RHBDD2, RHBDD3, RHCE, RILPL2, RITA1, RLF, RLIG1, RMDN3, RMND1, RN7SKP114, RN7SKP134, RN7SKP175, RN7SL1,
RN7SL832P, RNASEH2C, RNASEK, RNASEK-C17orf49, RNF111, RNF139, RNF139-DT, RNF141, RNF166, RNF167, RNF186-AS1, RNF187, RNF20, RNF38, RNF43, RNFT2, RNH1, RNMT, RNPS1, RNU11, RNU2-2, RNU2-37P, RNU2-63P, RNU4-2, RNU4ATAC,
RNU5E-6P, RNVU1-21, RNVU1-31, RNY4, ROCK1, RPAP1, RPF2, RPGRIP1L, RPL10P15, RPL12, RPL13, RPL14, RPL15, RPL17, RPL17-C18orf32, RPL18, RPL18A, RPL19, RPL23, RPL23A, RPL26L1, RPL26L1-AS1, RPL27, RPL27A, RPL29,
RPL3, RPL30, RPL31, RPL32, RPL32P3, RPL34, RPL34-DT, RPL35, RPL35A, RPL36, RPL36AL, RPL37, RPL37A, RPL37A-DT, RPL38, RPL39L, RPL6, RPL7A, RPL9, RPLP0, RPLP1, RPP14, RPP38, RPP38-DT, RPRD1B,
RPS11, RPS12, RPS14, RPS15, RPS15A, RPS15P2, RPS16, RPS17P6, RPS19, RPS2, RPS20, RPS24, RPS27, RPS27A, RPS29, RPS2P46, RPS6, RPS6KA1, RPS6KA4, RPS6KB2, RPS7, RPS9, RPSA, RPUSD1, RRAGA,
RRAS, RRM1, RRP1, RRP12, RSPH3, RSRC1, RTF2, RTKN, RTN2, RTN4, RTRAF, RUVBL1, RUVBL1-AS1, S100A11, S100A2, S100A4, S100P, SAAL1, SACK1B, SAP30BP, SAR1B, SATB2, SAV1, SAXO1, SBDS,
SBNO1, SCAF11, SCAMP5, SCARNA2, SCFD2, SCLT1, SCLY, SCO1, SCO2, SCOC, SCYL2, SDCBP2, SDF4, SDHAF2, SDHAF3, SDR16C5, SDR39U1, SDSL, SEC13, SEC14L1, SEC22B, SEC22C, SEC23B, SEC24C, SEC31A,
SEC62, SECTM1, SELENOF, SELENOI, SELENOM, SELENOW, SEMA3C, SEPTIN10, SEPTIN7P2, SEPTIN9, SERINC1, SERTAD1, SERTAD2, SESN1, SETD3, SF1, SF3A1, SFT2D1, SGF29, SGK3, SGTA, SH2B1, SH2B3, SH2D5, SH3BGRL3,
SH3RF2, SHC1, SHCBP1, SHKBP1, SHLD2, SHOC2, SIDT1, SIK2, SIKE1, SIL1, SIPA1L3, SIRAL2, SIRT3, SIRT4, SIRT6, SKA1, SKA3, SKIC2, SLC12A2, SLC12A2-DT, SLC12A7, SLC12A9, SLC16A1, SLC20A2, SLC24A1,
SLC25A11, SLC25A12, SLC25A3, SLC25A36, SLC25A38, SLC25A42, SLC27A5, SLC28A2-AS1, SLC30A9, SLC33A2, SLC35B1, SLC35B4, SLC35C1, SLC35E1, SLC35H1, SLC36A4, SLC38A1, SLC38A2, SLC38A2-AS1, SLC38A4-AS1, SLC38A9, SLC3A2, SLC43A1, SLC49A4, SLC4A1AP,
SLC5A3, SLC61A1, SLC6A6, SLC7A6, SLC9A3-OT1, SLC9B1, SLTM, SLU7, SMAD5, SMARCAD1, SMARCAD1-DT, SMDT1, SMG9, SMIM12, SMIM13, SMIM26, SMU1, SMUG1, SMYD5, SNAI1, SNAP23, SND1, SNHG1, SNHG16, SNHG20,
SNHG3, SNORA13, SNORA21, SNORA78, SNORD101, SNORD118, SNORD12C, SNORD25, SNORD26, SNORD27, SNORD42B, SNORD51, SNORD54, SNORD58A, SNORD58B, SNORD59A, SNORD72, snoZ196, SNRK, SNRNP27, SNRNP40, SNRNP48, SNRPB, SNRPB2, SNRPC,
SNRPD3, SNRPE, SNRPG, SNU13, SNUPN, SNX25, SNX33, SOCS7, SOD1, SOD2, SORD2P, SOWAHC, SP2, SPA17, SPAG7, SPATA1, SPATA2, SPC24, SPCS3, SPECC1, SPHK2, SPPL2A, SPRED2, SPRING1, SPRY4,
SPSB3, SPTBN1, SPTLC1, SPTY2D1, SQLE, SQLE-DT, SQSTM1, SRCAP, SREBF2, SRI, SRP14, SRP14-DT, SRRD, SRRM5, SRSF1, SRSF10, SRSF11, SRSF2, SRSF3, SSBP1, SSNA1, SSR4, STAG3L5P, STAMBP, STARD10,
STARD3NL, STARD4, STARD7, STAT1, STAT2, STAT4-AS1, STEAP3, STIP1, STK10, STK11IP, STK32C, STKLD1, STON2, STOX1, STRAP, STRIP2, STX18, STX18-AS1, STX3, STX7, STYXL1, SUDS3, SUGCT, SUGP1, SUGT1,
SUGT1-DT, SULT1A1, SUMF2, SUN1, SUPT16H, SUPT5H, SUPT7L, SURF4, SUSD6, SYAP1, SYNCRIP, SYS1, SYS1-DBNDD2, SZT2, TAF10, TAF11, TAF12, TAF1B, TAF5L, TAF9, TAFA2, TAMM41, TAPBP, TAPT1, TARDBP,
TARS1, TAS1R1, TATDN3, TBC1D13, TBC1D17, TBC1D22A, TBC1D8, TBCA, TBCB, TBCCD1, TBCK, TBL1X, TBL3, TBPL1, TBX6, TCAIM, TCERG1, TCP11L2, TCTN3, TDP1, TDRKH, TDRKH-AS1, TEAD1, TECPR1, TEDC1,
TENT4A, TERF2, TFAP2A, TFE3, TFIP11, TFIP11-DT, TGIF1, THAP1, THBS1, THRAP3, THTPA, THUMPD1, THYN1, TICRR, TIGD4, TIGD6, TIMM10B, TIMM22, TIPE1, TJP2, TK1, TLCD1, TLE3, TLE4, TLNRD1,
TM2D1, TM2D2, TM9SF4, TMC4, TMCO1, TMCO6, TMED4, TMEM101, TMEM102, TMEM106C, TMEM11, TMEM11-DT, TMEM128, TMEM131, TMEM175, TMEM203, TMEM208, TMEM209, TMEM216, TMEM230, TMEM243, TMEM248, TMEM266, TMEM35B, TMEM39A,
TMEM41B, TMEM52, TMEM60, TMEM65, TMEM69, TMOD3, TMTC2, TMUB2, TNFAIP1, TNFRSF10B, TNFSF9, TNIP2, TNKS, TNPO1, TNRC18, TOGARAM1, TOMM22, TOMM40, TOPBP1, TOR1B, TOX4, TP53BP2, TP53I3, TPM1, TPP2,
TPRA1, TPST1, TPST2, TPT1, TRA2A, TRAF3IP2, TRAF3IP2-AS1, TRAF4, TRAF6, TRAIP, TRAPPC2, TRAPPC2L, TRCR1, TRIM15, TRIM26, TRIM31, TRIM36, TRIM5, TRIP12, TRIP4, TRMO, TRMT112, TRMT61B, TRNAU1AP, TRNT1,
TSACC, TSEN2, TSGA10, TSLIG2, TSN, TSPAN1, TSSC4, TTC1, TTC19, TTC21B, TTC23, TTC32, TTI1, TTLL12, TTPAL, TUBB4B, TUBGCP2, TUBGCP6, TUFM, TUSC2, TUT7, TXN2, TXNDC11, TYW2, U2SURP,
U2SURP-AS1, U47924.2, UBAP2, UBC, UBE2D2, UBE2D3, UBE2D4, UBE2F, UBE2F-SCLY, UBE2M, UBE2S, UBE2Z, UBE3B, UBE3C, UBL5, UBLCP1, UBN1, UBOX5, UBQLN1, UBQLN1-AS1, UBR5, UFC1, UGGT1, UIMC1, ULK4,
UNC13D, UNC45A, UNC5B-AS1, UQCC4, UQCC6, UQCRC1, UQCRQ, URGCP, USP11, USP14, USP15, USP2, USP2-AS1, USP20, USP22, USP30, USP33, USP35, USP36, USP42, USP54, USP8, USPL1, UTP14A, UTP18,
UTP23, UTP25, UTP3, UXT, VAMP8, VAPA, VARS1, VARS2, VCPIP1, VCPKMT, VGF, VGLL3, VGLL4, VILL, VMA22, VMAC, VMP1, VPS16, VPS18, VPS26B, VPS26C, VPS33A, VPS37A, VPS37B, VPS39,
VPS41, VPS45, VPS4B, VPS50, VPS72, VTRNA1-2, WASHC2C, WASHC2FP, WASHC4, WBP2, WDPCP, WDR12, WDR4, WDR43, WDR45B, WDR48, WDR5B, WDR5B-DT, WDR74, WDR81, WDR82, WDR91, WEE2-AS1, WFDC21P, WFDC3,
WHR1, WRNIP1, WSB1, WTAP, XAB2, XPO1, XRCC1, XRCC3, XRN2, YIPF3, YJU2, YKT6, YLPM1, YME1L1, YRDC, YTHDC2, YTHDF1, YWHAQ, YWHAZ, Y_RNA, Z98752.4, Z98884.1, ZAR1L, ZBED11, ZBTB17,
ZBTB21, ZBTB40, ZBTB49, ZBTB5, ZBTB9, ZC2HC1C, ZC3H12A, ZC3H15, ZC3H18, ZC3H3, ZC3H8, ZCCHC17, ZCCHC9, ZCRB1, ZDHHC17, ZDHHC4, ZDHHC7, ZFAND2A, ZFAND2A-DT, ZFAS1, ZFHX2, ZFP36L2, ZFP91, ZFPL1, ZFYVE21,
ZKSCAN5, ZMYM6, ZMYND12, ZMYND8, ZNF106, ZNF121, ZNF133, ZNF142, ZNF143, ZNF143-AS1, ZNF148, ZNF169, ZNF184, ZNF195, ZNF219, ZNF248, ZNF282, ZNF286A, ZNF3, ZNF302, ZNF317, ZNF326, ZNF337-AS1, ZNF341-AS1, ZNF346,
ZNF384, ZNF391, ZNF397, ZNF414, ZNF426, ZNF426-DT, ZNF440, ZNF446, ZNF487, ZNF500, ZNF501, ZNF511, ZNF511-PRAP1, ZNF512, ZNF561, ZNF561-AS1, ZNF576, ZNF593, ZNF609, ZNF621, ZNF622, ZNF629, ZNF687, ZNF692, ZNF692-DT,
ZNF701, ZNF706, ZNF713, ZNF721, ZNF749, ZNF774, ZNF775, ZNF79, ZNF839, ZNF843, ZNF892, ZNFX1, ZNHIT1, ZNHIT3, ZNHIT6, ZNRD2, ZPR1, ZRANB2, ZRANB2-DT, ZSCAN22, ZSWIM1, ZSWIM3, ZSWIM4, ZSWIM7, ZSWIM8,
ZZEF1

Factor: NFAT5 (nuclear factor of activated T cells 5)
